Organism: Caenorhabditis elegans
Source: WormEnrichr library GO Biological Process 2018
Set type: genes annotated to a Gene Ontology biological process

Genes (98):
emb-5, sbp-1, mep-1, tbx-8, npp-15, ceh-37, eef-2, gcn-2, sam-10, prmt-9, isp-1, athp-2, hel-1, odr-1, tbx-9, unc-43, let-765, fos-1, cye-1, crt-1, pop-1, row-1, lin-66, elo-2, daf-16,
gpb-2, skn-1, rha-1, cep-1, egl-43, sem-2, lin-56, mab-3, his-68, dmd-3, lin-48, ceh-33, sor-1, Y51B9A.9, ttx-3, efl-1, sprp-4, ceh-6, sma-5, lin-41, mex-3, prmt-7, sel-11, fsn-1, eor-1,
prmt-1, pfd-5, eif-2A, tor-2, pqn-80, vab-3, sftb-1, laf-1, cyd-1, sdz-12, acr-2, dsc-1, npp-5, mxl-2, lin-22, unc-89, jun-1, eel-1, glp-1, F52B5.2, mapk-15, pqe-1, jnk-1, gpa-3, hlh-6,
egl-44, dkf-1, gon-4, rsks-1, ceh-32, fbf-1, spk-1, mes-2, lin-44, ubl-5, tir-1, clk-1, F13B12.1, prmt-5, pek-1, wdr-20, T25B9.9, gpa-2, tdp-1, sca-1, npp-19, daf-11, cog-1

Gene set: ehn-3
